Transcription factor: Syt1 (synaptotagmin I)
Species: Mus musculus
Database: TFLink, small-scale evidence

Targets (2):
- Cdh5 (cadherin 5): inferred by curator [TRRUST]; PMID 24458710, 29087512
- Myc (Myc proto-oncogene, bHLH transcription factor): inferred by curator [TRRUST]; PMID 12783888, 29087512
